Organism: Homo sapiens
Source: Human Phenotype Ontology gene annotations

Genes in whose patients this phenotype was looked for and not seen (1):
- COPG1 (coat protein complex I subunit gamma 1): immunodeficiency 128 (OMIM:620983, 0/4)

Further genes annotated to more specific terms (5):
PSMB9, LIG1, MAP3K14, RAG1, LAT

Phenotype: Abnormal gamma-delta T cell proportion
Abnormal increase or decrease of TCR gamma/delta positive T cells, measured as percentage of total CD3+ T cells in the blood, compared to a reference range for a given sex and age-group.
Identifier: HP:0500269
Synonyms: Abnormal proportion of gamma-delta T cells; Abnormal proportion of gamma-delta T lymphocytes; Abnormal proportion of gamma-delta T-lymphocytes; Abnormal proportion of gammadelta T cells
Parent terms: is a Abnormal T cell subset number
Child terms with annotated genes: Increased gamma-delta T cell proportion (3); Decreased gamma-delta T cell proportion (2)
